Relations of Homo sapiens TNKS1BP1 in MSigDB transcription factor motif sets, through Pathway Commons

TNKS1BP1 has its expression controlled by CEBPD; EBF2; FOXM1; HAND1; IL10; KLF12; MAZ; MEIS1; NR6A1; PAX2; PAX4; PITX2; REPIN1; RFX1; SP1; STAT4; TFCP2; TGIF1; ZBTB18; ZNF384.